Organism: Caenorhabditis elegans
Source: WormBase anatomy annotations

Genes expressed here (1):
- lin-29 (C2H2-type domain-containing protein;Zinc finger transcription factor lin-29): WBPaper00003403

Structure: B.alapa
post-embryonic cell of pedigree B.alapa
Identifier: WBbt:0007048
Parent terms: is a post-embryonic cell
